positive regulation of mitotic recombination
Candida albicans SC5314, Gene Ontology annotations

Any process that activates or increases the frequency, rate or extent of DNA recombination during mitosis.

Identifier: GO:0045951
Synonyms: up regulation of mitotic recombination; up-regulation of mitotic recombination; upregulation of mitotic recombination
Parent terms: is a regulation of mitotic recombination; is a positive regulation of DNA recombination
Regulates: positively regulates mitotic recombination
Aspect: biological process
Evidence codes: IBA biological aspect of ancestor

Genes annotated directly (1):
- RAD3 (TFIIH/NER complex ATP-dependent 5'-3' DNA helicase subunit): involved in, IBA
